BIOCARTA_VDR_PATHWAY
Rattus norvegicus, MSigDB C2, Enrichment Map gene sets

Note: members projected from human orthologs

Genes (20):
Actl6a Arid1a Baz1b Carm1 Chaf1a Cops2 Crebbp Hdac1 Med1 Ncoa1 Prmt1 Rxra Smarca4 Smarcc1 Smarcc2 Smarcd1 Smarce1 Supt16h Tsc2 Vdr
